Gene list: HP_KYPHOSCOLIOSIS
Species: Homo sapiens
Database: MSigDB 2026.2.Hs, Human Phenotype Ontology
Description: Kyphoscoliosis. An abnormal curvature of the spine in both a coronal (lateral) and sagittal (back-to-front) plane. [https://orcid.org/0000-0002-0736-9199]
Exact source: HP:0002751

Members (202):
ACP5, ACTA1, ACTB, AEBP1, AIFM1, AIMP1, AIMP2, AKT1, ALDH18A1, ALDH3A2, ALPK3, ARID2, ARSB, ATAD1, ATG7, ATP6V0A2, ATP6V1A, ATP6V1E1, ATRX, B3GALT6, B4GALT7, BCOR, BMP1, BRAF, CBS,
CCN6, CDH11, CFL2, CHST14, CHST3, CLIC2, CLP1, COG1, COL12A1, COL1A1, COL1A2, COL2A1, COL6A3, CRELD1, CRLF1, CRPPA, CTDP1, DLK1, DLL3, DMRT2, DNA2, DNMT3A, DSE, DSTYK, DVL1,
EBP, EGR2, ELN, ERCC1, ERCC2, ERCC6, EXTL3, FARS2, FBN1, FBN2, FHL1, FKBP10, FKBP14, FKRP, FKTN, FLNA, FUT8, GDAP1, GLS, GNPTAB, GORAB, GTPBP2, GUK1, GZF1, H1-4,
HACD1, HERC1, HGSNAT, HMGB3, HRAS, HSPG2, HTRA1, IKBKG, ITGA7, ITPR3, JAG1, JPH1, KCNA1, KIF22, KRAS, KY, LAMA2, LHX3, LMNA, LRP5, LRRC7, MAP2K1, MAP3K20, MAPT, MECP2,
MEG3, MEGF8, MESD, MESP2, MGAT2, MLXIPL, MMP2, MPZ, MRPS34, MTTP, MVK, MYH3, MYL2, NAA10, NDRG1, NDUFS3, NEMF, NF1, NFIX, NKX2-5, NKX3-2, NONO, NOTCH2, NRAS, NSD1,
NSDHL, NUP107, PAPSS2, PEX7, PIEZO2, PLOD1, PMM2, PMP22, PNKP, POLR3A, POMT1, POP1, PORCN, PPP1R12A, PPP1R15B, PRDM5, PRX, PSMD12, PTCH1, PTPN11, RAB18, RAB23, RAB3GAP1, RBM28, RECQL4,
RMP64, RNU2-2, RPS6KA3, RSPRY1, RTL1, RYR1, SBF2, SELENON, SETBP1, SH3PXD2B, SLC10A7, SLC16A2, SLC1A2, SLC26A2, SLC39A13, SLC52A2, SLITRK2, SMS, SNX14, SON, SOX9, SPARC, SPART, SPG11, SRCAP,
STAC3, SURF1, SYNE1, TCTN3, TELO2, TGFB3, TMEM147, TMEM165, TNNT1, TONSL, TOR1A, TPM2, TPM3, TRAPPC2, TRMT10A, TRPV4, TTI2, TUBB3, TUBB4A, UBA1, UBAP2L, UNC13A, WDR11, WDR45B, ZMPSTE24,
ZMYM3, ZNF469
